positive regulation of organelle assembly
Bos taurus, Gene Ontology annotations

Any process that activates or increases the frequency, rate or extent of organelle assembly.

Identifier: GO:1902117
Synonyms: up regulation of organelle assembly; up-regulation of organelle assembly; upregulation of organelle assembly
Parent terms: is a positive regulation of organelle organization; is a positive regulation of cellular component biogenesis; is a regulation of organelle assembly
Regulates: positively regulates organelle assembly
Child terms with annotated genes: positive regulation of cytoplasmic mRNA processing body assembly (5); positive regulation of cilium assembly (23); positive regulation of centriole replication (10); positive regulation of cytoplasmic stress granule assembly (2); positive regulation of extracellular exosome assembly (3); positive regulation of spindle assembly (3); positive regulation of autophagosome assembly (13)
Aspect: biological process
Evidence codes: IEA electronic annotation

Genes annotated directly (2):
- CEP120 (centrosomal protein 120): involved in, IEA
- CPAP (centrosome assembly and centriole elongation protein): involved in, IEA

Further genes annotated to more specific terms (56):
- ARHGAP35 (Rho GTPase activating protein 35)
- ATG2A (autophagy related 2A)
- CAPRIN1 (cell cycle associated protein 1)
- CCDC15 (coiled-coil domain containing 15)
- CCDC88A (coiled-coil domain containing 88A)
- CCP110 (centriolar coiled-coil protein 110)
- CEP135 (centrosomal protein 135)
- CEP295 (centrosomal protein 295)
- CHEK2 (checkpoint kinase 2)
- CNOT1 (CCR4-NOT transcription complex subunit 1)
- CNOT2 (CCR4-NOT transcription complex subunit 2)
- CNOT6L (CCR4-NOT transcription complex subunit 6 like)
- CROCC (ciliary rootlet coiled-coil, rootletin)
- CUL3 (cullin 3)
- DYNC1H1 (dynein cytoplasmic 1 heavy chain 1)
- ELAPOR1 (endosome-lysosome associated apoptosis and autophagy regulator 1)
- ENTR1 (endosome associated trafficking regulator 1)
- FUZ (fuzzy planar cell polarity protein)
- GSK3B (glycogen synthase kinase 3 beta)
- IFT20 (intraflagellar transport 20)
- IFT88 (intraflagellar transport 88)
- KCTD10 (potassium channel tetramerization domain containing 10)
- KCTD17 (potassium channel tetramerization domain containing 17)
- LRSAM1 (leucine rich repeat and sterile alpha motif containing 1)
- MAPK15 (mitogen-activated protein kinase 15)
- NUP62 (nucleoporin 62)
- PAN2 (poly(A) specific ribonuclease subunit PAN2)
- PAN3 (poly(A) specific ribonuclease subunit PAN3)
- PIP4K2A (phosphatidylinositol-5-phosphate 4-kinase type 2 alpha)
- PIP4K2B (phosphatidylinositol-5-phosphate 4-kinase type 2 beta)
- PIP4K2C (phosphatidylinositol-5-phosphate 4-kinase type 2 gamma)
- PLK4 (polo like kinase 4)
- POC1B (POC1 centriolar protein B)
- PPP1R35 (protein phosphatase 1 regulatory subunit 35)
- RAB3GAP1 (RAB3 GTPase activating protein catalytic subunit 1)
- RAB3GAP2 (RAB3 GTPase activating non-catalytic protein subunit 2)
- RABL3 (RAB, member of RAS oncogene family like 3)
- SASS6 (SAS-6 centriolar assembly protein)
- SAXO1 (stabilizer of axonemal microtubules 1)
- SDC1 (syndecan 1)
- SDC4 (syndecan 4)
- SDCBP (syndecan binding protein)
- SEPTIN7 (septin 7)
- SEPTIN9 (septin 9)
- SNX4 (sorting nexin 4)
- SNX7 (sorting nexin 7)
- SPAG5 (sperm associated antigen 5)
- STIL (STIL centriolar assembly protein)
- TAPT1 (transmembrane anterior posterior transformation 1)
- TMEM216 (transmembrane protein 216)
- TRIM32 (tripartite motif containing 32)
- UBAP2L (ubiquitin associated protein 2 like)
- VPS4B (vacuolar protein sorting 4 homolog B)
- WDR45 (WD repeat domain 45)
- WRAP73 (WD repeat containing, antisense to TP73)
- ZMYND10 (zinc finger MYND-type containing 10)
